# ZKSCAN5 (zinc finger with KRAB and SCAN domains 5)

Organism: Homo sapiens
Source: ChEA3 tissue library, pancreas
Content: genes co-expressed with the factor in samples of this tissue

Co-expressed genes (300):
ANKIB1, NRROS, NOC3L, HMMR, GPSM2, GTF3C3, GINS4, NUP43, ZMYM1, TTK, HSPA4, SEH1L, SLC5A3, NEU3, RP11-819M15.2, TDGP1, DCAF8L2, RP11-203P23.2, CTD-2516K3.3, RP11-77K12.1, DNM1L, RTTN, RTL3, TXNDC2, NAA15,
LIG3, KIF20B, SLC6A12, RNGTT, INTS13, GFM2, TAF5, NUP155, RECQL, GTPBP10, SGO2, DNAJC2, INTS8, ERCC6L, HK2P1, PMS1, SRPK1, DDX10, MRPL30, AFG2A, KLHL4, XPO1, MTREX, YBX1, ME2,
CEP170, HOXB8, BUB1, KIF14, PRPF40A, CUL4B, TFAP2A, PDP2, MSH2, ANAPC1, WDR12, DEPDC1, DDX50, KIF11, RPL7P30, RP11-137J7.3, DLGAP5, RP11-78H18.2, MCM7, DUXAP8, CEP78, HOMER1, DDX50P2, NDC1, TTL,
AC009302.2, TBC1D12, PTCD3, NUF2, KNL1, LRRC40, CCDC15, GNE, CKAP2, ZFYVE16, HASPIN, ORC2, GCNT2, NUP107, PARPBP, CSE1L, CCNHP1, AC104843.3, BUB1B, DFFA, SEC23IP, VIM, ZNF280C, SKA1, SENP5,
RP11-3J10.7, NDUFV3, POLR2D, OGFRL1, LTN1, HJURP, RAB27B, PMS2CL, SNRPGP2, HEATR3, TCF7, TOPBP1, PGAM5, NCAPG, WT1, CCT3, AMD1, CHEK1, ASPM, CENPI, SPACDR, LMNTD1, HAUS2, SHC3, ALX4,
ARMC10P1, PHF6, ARMC10, WDR75, ZFP30, WDR3, TMPO, FANCM, ZRANB3, NUP88, RUMY3, BMS1, SNRPEP4, ZNF887P, IPO11, RBAK, HPS5, RPL24P7, AC021021.1, DLX4, CKAP5, RFWD3, COL6A4P1, MND1, DTL,
AP1S1, RP11-761N21.2, NLN, NKX2-5, MCM8, CWF19L1, ANLN, PRRX2, LRPPRC, HSPA9, THSD1, SLC39A10, MTOR, AC007919.18, PDE10A, NEK2, AIFM1, RP11-382N13.3, CEP55, NUP133, CHEK2, MRE11, RUMY4, POLR1B, ZNF724,
PLK4, DHFR, LIX1L, CEP57L1, KIF18A, STIL, NDC80, UTP14A, PRPS2, STEEP1, CTD-2554C21.1, CCT4, DNA2, CDK6, SNTB2, PARG, SEMA3A, ZNF121, WDCP, CUL5, ZSCAN21, HSPA8, KPNB1, ECD, CBY2,
UBA2, SCO1, CCDC77, RP3-497J21.1, KRIT1, CPSF3, SFRP1, RAD54B, KCNIP3, NCBP1, RP11-321A17.3, SUPV3L1, ARHGAP11A, RSU1P1, RUMY1, RP11-681N23.1, HSPE1P3, ZNF235, CKS1BP3, FBXO45, EPOP, BLM, INTS2, ODF2, KIF4A,
SIX1, NUSAP1, WDR43, BTF3L4P3, G2E3, ZPR1, ZW10, SLC25A13, GINS1, TMEM81, OSR1, PCYT1A, ALG1L13P, AHCTF1, VMA21, MSH6, SET, PAFAH1B2, PRIM2, PPAT, KIF2C, AP000936.1, NOL9, PKD1L1, VTA1P1,
CYB5B, FOXD4L1, ZBTB11, SUPT16HP1, GTPBP4, AC073063.10, RP11-424C20.2, NOL11, LOC102723475, DLAT, NKRF, ORC5, CIP2A, NR2F1, PEX1, TRIP12, RP11-80H5.5, FBXO5, SMC4, LIN9, SMIM45, RYK, MYBL1, NPM1, MRPL50P1,
FOXD2, RP11-570P14.1, ESCO2, SPAG5, NCAPD3, ORC1, FIGNL1, POLR1A, EDRF1, SLC25A6P5, SEMA3D, PPIAP9, CENPA, ATL2, TEX19, AC005517.3, AC079776.4, DOCK11, POMK, GJC1, HTR6, RPS7P14, CENPE, CH17-264B6.4, PRAC2
